Organism: Homo sapiens
Source: Harmonizome dataset BioGPS Cell Line Gene Expression Profiles
Set type: cell line
Association: gene-cell line associations by differential expression of gene across cell lines
Measurement: gene expression by microarray

High expression (1101):
GCNT1, SERPINB9, FAM149A, IFT70A, CDH16, PRR5L, CELSR2, MMP10, SH3GL3, MFAP3L, DYNC2H1, ADAMTSL3, SSTR4, FOLR3, ZNF177, PTPRB, IDO1, ORC4, RESF1, OTUD3, ZNF304, BBOF1, WDFY3, EXD2, PKNOX1,
ASRGL1, CRNN, LCMT2, DRD4, CLOCK, JADE1, CHST2, GUCY2D, ACKR5, FBXO3, TRNAU1AP, RIPK2, CES2, ATXN10, DENND1B, NUDT9, COPS4, STX18, TAS2R7, TNNC2, DNM1L, HLA-DQB2, SUPT3H, CDK12, SC5D,
SRP14, SMAD4, THAP1, BBS1, APOL1, PDE6H, GRK1, IFT52, IQCK, DPP8, HDDC2, CSTF3, GNAI3, NCOA4, HOMER1, ZNF350, ZFP2, ZSCAN26, PDXK, PLCE1, A4GNT, CBY1, FRYL, SYT17, TRAF6,
MAN1A2, ELF2, EIF4ENIF1, PGAP3, MECOM, TENM1, NUMB, CCNA1, PPP1R13B, ZNF415, NID2, CAMTA1, SYN2, ZSCAN9, ZBED2, ZNF204P, EYA4, ECHDC2, ZNF239, COL4A3, FGFBP1, LAMA3, DIP2C, PORCN, ZNF10,
ERBB2, ATF7IP2, GAN, RAB40AL, FGF2, TSPAN1, CETP, RCOR1, SOX18, KANK2, TRMT1L, ZNF8, SLC35A1, TPO, ALDH7A1, CELSR1, ATXN7, DKK4, MARCO, INVS, PLAAT4, ADGRV1, KBTBD4, DNASE1, OSBPL11,
GUCY1B1, CCNI, CDKN2AIP, TAS2R8, RNF103, PEX2, CERK, SIM2, DNAJC15, TECTA, PRKRA, UBAP1, NSUN7, TRBV10-2, ZNF395, GPR25, BICC1, CTNNA1, PPCS, DYNLL1, RIOX1, FOXE3, FECH, AP3S1, TP53BP1,
ZNF274, MC5R, KCNK1, SLC48A1, NAB1, FGF8, GSG1, TRIM36, TMCC1, HPSE, KATNBL1, VAV3, CEP112, WNT7A, PCDHGA1, ERCC8, KRT5, TPK1, FGF18, REEP1, HYMAI, TTC9, QTMAN, MFAP5, OSGIN2,
SOX17, NIPSNAP3B, KBTBD11, ERBB4, COX7A1, MAL, UGT2B28, ZNF571, LZTS3, ZNF606, ZSCAN31, ESR1, PCDHA3, IL36G, GNE, ZNF133, FAM114A2, CACNA1B, ZNF140, MATCAP2, NCOA1, S1PR2, SCRT1, CDKL5, RBMXL2,
NCR3, RWDD3, PPP1R17, TREH, TRAPPC10, ZNF426, MFAP1, PRDM8, SYNE2, CRYZL1, SMARCE1, PER3, DPEP2, HOMER2, IVNS1ABP, PFDN1, ZNF200, SLC22A2, CAPRIN2, UNC13B, CAB39, DCUN1D1, RAP1GDS1, POU5F1P3, ANKRD10,
ZNF410, IFNA21, PHLPP2, STATH, IFNG, TUBGCP4, CUL3, KCNG2, H3-4, CHRM2, GRAMD2B, RNASET2, YARS2, GARRE1, ANXA4, PANK2, GNAQ, MARCHF8, MAST1, DYNLT1, CTAGE1, GGNBP2, MPHOSPH9, USP25, SLC39A8,
ABCD3, CADPS, OTC, MCMBP, DPYD, IFNA7, MFAP3, ZNF813, PKD2, SKP1, PSMB1, THOC7, RNF186, AAK1, NUS1P3, ZNF695, DCP1A, KIF5A, UBE2D2, AAMDC, RAVER2, RANBP17, SAP130, NBR2, SFMBT1,
FCGR1A, CYP2F1, SLC1A6, FZD3, TULP4, ATP4B, PCSK5, C8B, CALB1, THBD, SCGB1D2, HCG4, SLC29A3, CDH18, GRB14, SLC24A3, DHRS2, SPON1, CDH6, DNM3, KIF13A, TMOD1, MTMR10, KRT75, SRY,
AKAP7, HAO1, RBBP8, LEPR, ECHDC1, COQ3, MBD2, CREBBP, RPA4, KAZN, ZBTB3, PYGO1, POLR2G, COQ2, PPY2P, COX6C, CSF3R, TCP11L1, VPS26A, PPIEL, NMBR, MTMR2, EFHC1, JPH2, ZNF354A,
KRTAP9-9, PTPRE, RASL12, NUDT7, BTN1A1, PSMC1, LMX1B, RNF111, ANXA11, MYH7B, PSMD6, OTUD4, SMAD7, FXYD7, PDZD8, GALNT1, KRT36, GALT, MARK3, HYDIN, TUBA8, PPBPP2, MAT2B, MIR600HG, TSPAN2,
DNAJC16, NAA35, CCDC57, PSORS1C2, TXNL1, EPB41L4B, HOXB8, MFF, ATG10, TIMM23, KIF13B, PIGN, ASXL2, PHIP, DYNC1I2, KRT38, CTPS2, IFNA5, ALPI, GPR31, HMGN1, WNT1, AGBL2, LASP1, ZSCAN32,
LAPTM4B, OR12D2, LILRA3, CRYBA4, VCAN, GLRB, THAP11, IL15, KANSL2, ITSN2, LOC100506571, ADORA3, PSMB4, CRYBA2, S100A4, RNF38, GOLGB1, CLEC5A, ARL2BP, HOXB2, CLDN11, C1orf105, DCC, ZZEF1, SCN8A,
C9orf40, FBLN2, MTCL1, LMBRD1, B3GALT5, CEP83, ACTR6, PGC, ZNF250, SYCP2, HERC6, MEIS1, CRABP1, HOXD1, TBC1D19, KRT14, SULT1C2, RBP4, SCAF4, MCM9, CDA, IL1R2, ADAMTS5, HUNK, PDZD2,
KCNMB4, ZNF432, FOXE1, MANEA, NEB, TXK, TCP10L, DCAF10, FBXL4, SPAG1, METTL4, PYGL, TPD52L1, LILRB5, ZNF135, PSMA6, FPR3, TWSG1, CPB1, TRPV5, NFU1, MAP4K3, MGMT, ADH5, AMHR2,
NFYB, IGKV1-5, TLE1, UMOD, GPX5, FCGR1BP, PSMD14, ATP9B, MTNR1B, RBM7, ADNP2, ALG6, SHANK2, TACSTD2, CYP46A1, MED21, PCDHA2, IKZF2, ZNF468, PPM1B, OLAH, ZNF84, ADRB3, MTSS2, SLC3A1,
ADRA1B, ZSCAN2, UBAP2, PIGG, PGM3, CBR1, MSR1, IL4, VWA7, AGO4, KRT1, CDKN2B, ZBTB7C, ACTN3, CILP, CPA3, NEK11, PEX3, FAM193A, FAM168B, AP1G1, ZNF112, SETMAR, LOC220077, APPL1,
ALCAM, OR2W1, TREX2, PHACTR4, CCL24, MMP27, LHX5, CDC25B, PGRMC2, ASIP, SHTN1, KRT32, TRBC2, HERC5, ZBTB35, CSTF2T, ROCK1, FGF20, KIAA0232, BMPR1A, TBX5, TSPAN15, NR2C1, PEX5L, CRCT1,
TNFSF8, GLS, MNAT1, KCMF1, MTARC2, CHD9, AHNAK2, RHOF, BMP3, SERPINA4, IGKV1D-8, ATP5MG, PPP3CB, CROCCP3, WNT3, DDX52, UQCRQ, CFAP44, TTC12, PTGIS, ZNF248, MMP7, DOCK3, ARHGAP32, MAP3K6,
PTPRR, KIT, TRHDE, MAP6D1, ZNF223, EPS8L2, CARMIL1, GPR88, UPK3B, ZC3H14, HNF1B, KLHDC2, SPAM1, ABCG5, CYB5R4, SPDL1, CYFIP1, CAMK2G, ZNF141, FSCN3, GYS2, GALNT8, FSCN2, SLFN12, HERC1,
HDGFL3, HOXB6, GTF2E1, MS4A1, COA3, KEL, IL25, OR3A2, MEIS3P1, DGCR6L, DCAF6, UGT2B15, FMO3, EMCN, AVP, HCN4, ING2, TRPC6, CXCL13, LDHA, SNX24, PHOX2B, SLC30A4, PCDHGA10, SEMG1,
VENTXP1, ATXN8OS, NRDC, ANAPC15, PAOX, TNMD, SIRT5, NUDT2, SLPI, STAU2, SLC9A3, CD302, AGPS, MNS1, HINT1, PURG, KRT37, NXPE4, GOLGA6A, VCL, VWA8, GPR17, ZNF443, ZNF83, ZNF41,
SORCS3, IFT38, BTBD18, LAMTOR5, HEBP2, IER3IP1, MS4A4A, VDAC1, SGK2, TYROBP, LINC00597, SYNM, CEP70, EPB41L2, TP73, LMAN1L, SCN3B, NRTN, COLQ, AFTPH, H2AC16, LGALS13, NPTXR, OR2J3, GPR171,
QKI, APPL2, IMPA2, DMXL1, RNF185, KIAA1614, CRYBB3, CORIN, SLC10A2, KLK15, SERPINC1, PTPRM, CD160, CSN3, FNDC11, CP, PINK1, SMARCA5, CPSF6, RBMS1, CCDC7, REG3A, ZNF771, PRG2, SEC62,
GVINP1, NRXN1, CUX2, CYP4B1, DENND5B, DIAPH3, USP47, CNMD, MKKS, FOLR1, RRAS2, IFNA14, PTPRD, FHOD3, EDN1, LOC100505650, ENTREP1, SUSD4, C1orf116, RAI2, ZNF329, AKR1C4, RFX1, RAMP3, ZNF671,
FXYD1, SCNN1D, RCBTB2, GGPS1, MRPS15, FZD6, DKFZP586I1420, CGRRF1, GRIA4, NPFFR1, FCN1, ERMAP, SLC4A8, SOX1, CCDC70, DKKL1, PYGM, GRSF1, DENND3, SEC24B, LRRC37BP1, EPB41L5, METAP1, POLI, CRYAA,
HEXIM1, PLCB4, P2RY1, SLITRK3, USP29, CELA2B, ALX3, ERAP2, ASCL2, TRPC7, MLLT1, SLC5A1, UBE2E3, OR7C2, MC3R, FHL5, AMMECR1, FOXD2, RARS2, UBQLN3, TEX12, SLC6A1, CDC14B, GKN1, HGSNAT,
ZNF93, IL1R1, RPL39L, IMPG1, PPFIA2, LGI1, PSMA5, AFM, ASTN1, CENPE, ZDHHC7, RIPK4, GCA, SLC4A1AP, BRS3, HIBCH, SP3P, CASS4, CSRP3, TEX15, GNG12, S100A5, HOXB1, SLC6A5, TULP2,
PNMA1, SYCE1L, GP5, FCF1, NEIL3, VDAC3, UBE2D1, PGM5, SLC30A1, NPFF, IFNA2, INSL5, GABRA3, SNAPC1, DUX1, H4C13, IGF2-AS, MINDY2, BTNL2, NFKB1, SLC17A1, PIGF, WASF2, EFCC1, CNOT2,
TRPS1, SLC26A3, HTN1, CAMSAP1, N4BP2L2-IT2, NQO2, ATMIN, ITM2B, SCT, GOLGA7, CNGA1, MPO, C11orf58, YTHDC1, HNRNPA3P1, FAM215A, TMEM254, MCHR1, ATXN2, GTF2F2, H3C1, SORL1, ARHGEF12, DLC1, NSD1,
F3, ABCA4, RXFP3, LAMC2, GTF2E2, ALOX5, TSN, SPINK2, HTN3, HSPA2, TTTY14, IFNA4, ESRRB, CCL4, EFNA2, CLTC, RSBN1, AKR1C3, USH2A, PLA2G2A, ISCA1, PLSCR2, SPA17, STAR, SLC39A2,
STMN2, CCN6, PIN1P1, SEC14L4, LCE2B, EBLN2, CAVIN2, TRDMT1, TMEM8B, ZFP30, PDZK1, ADRB2, CD200, RALGPS1, NLRX1, DNAI7, PLEKHH3, PRDM10, IGLV6-57, ADAMDEC1, ZBTB1, TRAF3, PFKP, FTH1P5, RNF170,
CCNC, FBP2, RORB, VRK2, COPS5, TCF21, DAPK1, ENDOU, ZNF132, MKNK1, OMP, PPP3CC, NPPC, HTR3B, PAPOLB, IFT25, FCGR2B, CLCN1, BSN, NDST4, ELF5, ACADL, HTR5A, PCDHB1, CDC73,
NAE1, CELA2A, DEFA4, CRTC3, MAGIX, FEZF2, CCDC82, KIR2DL4, R3HDM1, KMT5B, KLKB1, MGA, TNFRSF4, MAP3K9, SLC28A2, MAGEB1, GGH, H1-1, HABP4, SLC2A2, SLC17A6, TBR1, SLC22A13, GABRA6, EIF2B4,
RMDN3, ART3, YES1, BRWD1, PTPN21, JAK1, CCR9, FLJ13224, FBXO9, SUCLA2, LGALS2, ALMS1, NOX3, PBLD, RPL34, PCF11, ZNF185, S100A2, TRIM68, IAPP, MAGEC3, LOC441204, KCNAB3, ANP32CP, PFN2,
VPS50, BMP8B, MAGEL2, PDC, DSG2, GALR2, FKBP6, PLA2G12A, RABGAP1L, PROC, GRHPR, NOS3, PRO2012, BLTP3B, PODXL, GJA4, SOS1, DPP6, ATF7, TRIM33, KLF15, CASQ1, RNF17, PLCG2, BARD1,
APBA2, MGC4859, ARHGEF3, MACF1, OR11A1, ATP10D, AHI1, LOC100507397, PSG7, MYNN, CACNA1E, ADGRL3, IL18R1, SUZ12, H4C6, PAGE4, HK3, ELANE, TRDN, ZCCHC10, PKP1, FARP1, SLITRK2, KCNC4, ZBTB20,
ARAP2, SMAD5-AS1, CNTLN, HERC2P3, ZNF165, CPLANE1, CXCL1, CYP2J2, ALDH3A1, PCCA, TUSC3, FGL2, ZSCAN16, ALOX12B, KCNJ16, ST8SIA5, B3GALT1, TMF1, ZMYND11, SLC67A2, BMP10, TRDV3, RUNDC3B, C1orf115, CSRNP2,
CASP7, LECT2, CACNA1H, SPO11, TCEAL2, ASH2L, IFNA6, UBXN2B, RNF2, SAP18, AGAP1, KIR3DS1, TPH1, CHRNA10, TEX30, GNAT1, RAB9BP1, AFF1, SHANK1, S1PR5, STK3, PURA, NFE2, IGLV4-60, SUPT20H,
TP53TG5, AQR, ZNF45, ARHGEF4, LOC157562, KCNA10, AHCYL1, CCNK, PPP2CB, LHX1, FUT8, SLC38A3, LINC00472, TRPC4, ZFTA, REV1, ACSBG2, CHRNA1, NTRK1, UFSP2, ZMYM4, AGTPBP1, MTUS2, COX11, CPB2,
ATG14, ADCY9, EBF2, FOXN2, IBTK, NME8, GC, NCKAP1, PHF10, DCAF13, HECA, EML1, DKFZP434C153, MTHFD2L, FLJ22184, ABCC4, MELK, USP24, TESPA1, PPBP, RYR3, TBX4, F9, TTC21B, C9,
CCDC121

Low expression (729):
POLR2E CDC37 COLGALT1 POLR2J MPDU1 PDAP1 ARF1 SENP3 DPM2 LSM4 KCTD2 ABHD17B KLF2 POLE3 CD2BP2 BLTP2 C1R GET3 ELP5 FUS UBE2M WDR46 MGAT4B MYDGF PLD3
PTPRU AKIRIN1 EIF4A1 MLF2 KDM6B OAZ1 COPE PMS2P3 MRM2 PRMT1 TOLLIP DNAJC3 GMIP STIP1 PDIA4 MOSPD3 ACOT8 MTERF4 RNF220 ABTB2 EIF3B RPL8 GCC1 VASP ELK1
EIF4G1 NIP7 EIF5A PTBP1 GPR137 PRPF4 ATP6V1A PMPCA PRKCSH ARIH2 USP11 TOR3A YWHAE GANAB DTX2P1-UPK3BP1-PMS2P11 M6PR AP1S1 GOT1 GUK1 SLC25A11 GTF2F1 HGS CRCP SRM GOLGA2
OGFR DHX30 SMARCC1 LRRFIP2 HS1BP3 GARS1 ATG13 CARS1 SZRD1 EOLA2 WIPI2 DEAF1 ATP6V1F ERF MRPL28 GAPDH PPP2R1A HP1BP3 KCTD5 PEX16 P4HB PRPF6 SDHC EOLA1 MAX
PI4K2A SS18L2 AGPAT3 UBE2G1 CDK5 DDX56 SNRPB CPSF4 ANKFY1 LDB1 TMEM160 FASN SEC61G ALG3 BSG SND1 MLST8 ILF3 SLC35H1 ZFPL1 MAN1B1 IDH3G MRPL12 PPP5C BAG6
CHD4 IL17RC CLK3 TOP1 SEZ6L2 ABHD17A PPIF RPL13P5 RECQL5 ITPA SLC25A40 TARS2 AP3D1 PSPH U2AF2 CLN3 AKAP8L ZER1 TNPO2 PHB2 DHX9 BMP1 PIEZO1 SLC25A38 B3GAT3
ATG4A AP2S1 R3HDM4 GNB2 ARHGAP35 MRPS18A SMG7 SERF2 NECAB2 LMAN2 PNO1 H1-4 MMP19 USP10 H2BC12L MAP3K3 NLK CHUK BUD23 ANAPC5 UQCRH YIPF2 UBE2S WDR6 RPS2
IP6K1 BRD4 GPS1 CEP250 RFWD3 P2RX5 OSGEP ATAD3A EIF2S3 POLR2J2 ENO1 CLPTM1 GPS2 NDE1 LY6E TMEM222 MRPS12 DDX27 PYCR1 CEACAM3 DHX38 PMS2P1 H1-10 CAPN1 ARPC4
ZNF76 COMT RPS19 IFT27 SREBF1 POLD2 IMPDH2 POR MAD1L1 GLG1 SLC7A8 PPRC1 DDOST DRG2 VRK3 CEP164 SCD HADHA FASTK EPRS1 ZNF212 CYCS ZNHIT1 SLC52A2 ESF1
SDF4 DIAPH1 ZNF692 PTMS GTF2I BCL7C KMT5A DCLRE1B ABCF2 ZNF768 MRTO4 SBF1 DDA1 NAPA ALK PSMD3 PRPF8 TRABD EXOC3 OAZ2 LRRC41 CHCHD2 USP33 FKBP8 RPS14
ELAC2 NONO YKT6 CCDC51 ENTR1 AMPD2 PPP4C DLST GPX4 CNTNAP1 NAT9 PSENEN SNHG32 VPS28 TP53 NFIC BIN3 SLC50A1 RNF25 HIP1 PTCD1 ERC1 ATP6AP1 SLC35E1 STRA13
GABARAP NAA15 FASTKD4 RPL14 PRKAB1 TRPC4AP LTBP3 CNOT3 VAMP2 PRRC2C RAB4B NUCB1 NT5DC2 AP2M1 FARSA BCL7B NDOR1 TSR1 SCAMP3 SPIN1 PRKACA USP22 SLC4A2 CDC34 LSM14B
STX16 NELFCD ENTREP3 TIGAR ARPC1A NECAP1 NUDCD3 HPS6 MAP2K2 RNF167 OGDH NDUFB7 YIPF5 DLGAP4 PLEK TRIM16 FKBP4 ANAPC2 SLCO2B1 SLC1A5 DLK2 SEC24C TXLNA TAF6 TMEM214
KDELR1 HSP90AB1 EIPR1 RAD23A PPID LSM12 HTRA2 PCOLCE FGF6 PKN1 ACAA2 BUD31 NOP16 RPS6KA4 TNPO3 DNASE2 VARS1 SLF2 SCAP NFYC KIR2DL1 RFNG MAPK3 DGKZ BBLN
KLHL7 RAC1 PDCD11 ARHGDIA TMED9 B4GALT3 VGLL4 NDUFA9 STX10 CHPF2 REXO4 HOXC6 FIS1 TMED3 PFKM ALKBH4 MLH1 SSR2 ZC3H3 PMVK BZW2 NABP2 INPP5K PPP4R3A CDK5RAP2
AHSA1 BCAP31 NBPF10 ANKRD11 RANGAP1 PI4KB CBX3 SEC61A1 NAA38 GRN ACTR1A RPS14P3 PMS2P2 CCT6A KLHDC3 TRIM28 CD320 CTDNEP1 RRP12 UBTF SLC5A7 COMMD4 MEPCE PLEKHB2 VWF
SRRM2 KANSL3 NDUFB8 SENP2 AIP ARFIP2 GNAI2 COPA PFDN6 CDK6 EXOSC5 PFKL SCYL2 ZNF282 ABL1 TSC22D4 TWNK FLNA NMB CMAS ATP5MF TGFB1 ERLIN1 ZDHHC24 SPPL2B
LIPE ATG101 MIIP TSSC4 AIRE EIF3G CTNS GART RABGGTB ZKSCAN5 TXNL4B RRP9 HSF1 TMEM259 PRPF31 SEM1 HACL2 CD82 EBP TUSC2 NT5C RPL15 ZFR PSD4 ZNF142
ACADM MMS19 H2BC5 CSK CIZ1 TM9SF4 MYG1 UBE2Q1 RINT1 KIAA0753 UROD SELENOW CAMKK2 SELENOF PHB1 NHP2 HEXA OGT RELA DUS4L MPHOSPH8 GSTCD TRRAP MAP4K1 KCTD7
RNF24 SLC8B1 TEX261 WRAP53 PAQR6 PPP2R5B EIF2AK1 CYP27B1 TPSG1 ZNF593 SH2B2 MCM7 HMGXB3 PLOD3 SLC9A1 HPCAL1 TM4SF5 AVL9 TRIM27 TSR3 TNPO1 PRRX2 LYPLA2P1 SLC35A2 ZYX
GEMIN4 PRPF40A INTS3 H2BC6 KDM4A CHST12 PSMC4 MARS1 TIMM44 DCAF15 CUL1 CCDC28B NDUFA5 CSNK2A1 SF3B1 LIPA RBM48 MAZ THOP1 SMARCD2 COLEC10 EXOSC4 CYP2A6 CHEK2 RECQL
ZBTB43 POP7 ZGPAT IREB2 GPRC5D MYO1C SLC17A5 KRIT1 PREP SCAND1 PRKAR1B TMED5 RIPK1 C1QBP PPP1R3C CDC42EP1 PSMC3 SNRPA TREX1 GALK2 DDX19A NCAPD2 COPZ2 ATF7IP AGK
MAT1A DENND1C NEU1 SRPK2 FNTB FXR2 PBXIP1 SPINK5 PAK4 ATP6V0D1 NSUN5P2 SLC25A20 SSBP1 ZNF862 GOLT1B AGBL5 ATP5F1D MAP2K5 UBN1 CIAO1 CLDN15 MLX KIR2DL5A TRIB3 ARID3B
TMEM94 ABHD2 PPP1R10 SAFB ATP13A3 MEN1 IFRD1 TRMT1 QTRT1 CARHSP1 MRPS18B MIF SMC3 NKTR GGCT SLC25A28 GAMT SSH1 FLOT1 NRBP1 COPS7A SART3 YIPF3 LAMP1 TAGLN2
APOL5 DNAJA3 SCD5 MICB PFDN2 BRD2 PLSCR3 CDKN1A EWSR1 CYB5R1 OGFOD2 LRRC20 ARPC1B ZNF576 EDC3 SNRNP200 GATAD1 SLC39A9 VPS37B TOX4 NSUN5 PRKAA1 ARHGEF17 UBXN6 MNT
ACADVL MIA3 TOMM34 BTG1 SPAG7 DLD TMA7 HEMK1 ARF3 EEF1D PRKRIP1 PES1 ACLY PSMD13 PIGT NADK ADISSP CBX4 DENND4B PDCD6IP NOP2 RNH1 TMEM204 CDV3 TIMM22
WFS1 WDR1 PLEKHO2 LSM7 SSR4 ECEL1 MYO9B SCAF11 MPV17 INTS15 VAV2 SPSB3 RBM42 CDC42EP2 BCL6 BUB1 MBTPS2 ERGIC3 MAP3K19 BNIP1 PDIA3 ELOVL6 DDX24 BCAS4 NDUFS2
STK10 IRF9 PRRC2A MVK APTX HNRNPUL1 RAX AQP3 PTP4A1 TPD52L2 CXXC1 TUBGCP2 COX6A2 TMBIM6 INPPL1 HSPA5 NUDT1 WASL PPIG BRMS1 FFAR3 PPIB H2BC10 MRPL24 CBLL1
CSNK1D AAMP FAM86B1 ALOX5AP TMEM248 KLF12 DCTN5 KXD1 SREBF2 ARHGAP33 RNF216 H2AC14 LAMC3 USF2 YBX3 UBE2H H4C3 KLHL27 SHMT2 ALOX15B PPM1G PEX6 DAXX ARRB2 MDH2
USP20 ASNS LRP2BP EIF1B

Set: SKOV3
